ASGR2 (Homo sapiens): relations recorded in curated interaction databases

ASGR2 interacts with ACSL4 (BioGRID) [PMID 33961781]; ADAM33 (BioGRID) [PMID 32296183]; ADGRL3 (IntAct/BioGRID) [PMID 26186194, 28514442]; ADIPOQ (IntAct/BioGRID) [PMID 32296183]; AIG1 (IntAct/BioGRID) [PMID 32296183]; ALG10 (BioGRID) [PMID 26186194]; ASGR1 (HPRD) [PMID 2834401]; ATP6V0C (IntAct/BioGRID) [PMID 32296183]; BET1 (IntAct/BioGRID) [PMID 32296183]; CD53 (IntAct/BioGRID) [PMID 32296183]; CD81 (IntAct) [PMID 32900848]; CERS2 (IntAct/BioGRID/HPRD) [PMID 11543633, 21988832]; CLEC17A (IntAct/BioGRID) [PMID 32296183]; CLEC7A (IntAct/BioGRID) [PMID 32296183]; DERL1 (BioGRID) [PMID 21062743]; EDEM1 (BioGRID) [PMID 21062743]; EGFL7 (BioGRID) [PMID 26186194]; EIF1AX (BioGRID) [PMID 26186194]; EMP1 (IntAct/BioGRID) [PMID 32296183]; ENTREP3 (BioGRID) [PMID 26186194]; ERLEC1 (BioGRID) [PMID 21062743, 21917589]; F8 (HPRD) [PMID 15946216]; FA2H (IntAct/BioGRID) [PMID 32296183]; FATE1 (IntAct/BioGRID) [PMID 32296183]; FBXO6 (BioGRID) [PMID 21062743].
ASGR2 interacts with FKRP (IntAct/BioGRID) [PMID 26186194, 28514442, 33961781]; GLP1R (BioGRID) [PMID 28597972]; GLUD1 (BioGRID) [PMID 21988832]; GOLGA5 (IntAct/BioGRID) [PMID 26186194, 28514442]; HACD2 (BioGRID) [PMID 26186194]; HES1 (BioGRID) [PMID 21988832]; HMOX2 (IntAct/BioGRID) [PMID 32296183]; HNF1A (BIND) [PMID 14988562]; HNF4A (BIND) [PMID 14988562]; HSPA5 (IntAct/BioGRID) [PMID 28514442, 33961781]; IL1RL1 (IntAct/BioGRID) [PMID 32296183]; JMJD8 (IntAct/BioGRID) [PMID 26186194, 28514442, 33961781]; LAT (IntAct/BioGRID) [PMID 32296183]; LMAN2L (IntAct/BioGRID) [PMID 26186194, 28514442, 33961781]; LMBR1 (IntAct/BioGRID) [PMID 26186194, 28514442]; LNPEP (IntAct/BioGRID) [PMID 32296183]; MANEA (BioGRID) [PMID 26186194]; MCEMP1 (IntAct/BioGRID) [PMID 32296183]; MFSD8 (IntAct/BioGRID) [PMID 26186194, 28514442, 33961781]; MMD2 (IntAct/BioGRID) [PMID 32296183]; MROH5 (BioGRID) [PMID 21988832]; MS4A13 (IntAct/BioGRID) [PMID 32296183]; MT-CO1 (IntAct/BioGRID) [PMID 26186194, 28514442, 33961781]; NRG1 (IntAct/BioGRID) [PMID 32296183]; ORMDL1 (IntAct/BioGRID) [PMID 32296183].
ASGR2 interacts with OS9 (BioGRID) [PMID 21917589]; PARVG (IntAct/BioGRID) [PMID 26186194, 28514442, 33961781]; PLN (IntAct/BioGRID) [PMID 32296183]; PLP2 (IntAct/BioGRID) [PMID 32296183]; PMP22 (IntAct/BioGRID) [PMID 32296183]; POM121 (BioGRID) [PMID 26186194]; POM121C (BioGRID) [PMID 26186194]; PRC1 (BioGRID) [PMID 31586073]; PTPN1 (BioGRID) [PMID 26186194]; RFT1 (BioGRID) [PMID 26186194]; RPL23 (IntAct/BioGRID) [PMID 26186194, 28514442, 33961781]; RPRM (IntAct/BioGRID) [PMID 32296183]; SCAMP2 (BioGRID) [PMID 26186194]; SEC22A (IntAct/BioGRID) [PMID 32296183]; SELENBP1 (BioGRID) [PMID 26186194]; SENP5 (BioGRID) [PMID 26186194]; SERINC1 (IntAct/BioGRID) [PMID 26186194, 28514442, 33961781]; SLC30A9 (BioGRID) [PMID 33961781]; SLC35A1 (IntAct/BioGRID) [PMID 32296183]; SLC35B2 (IntAct/BioGRID) [PMID 32296183]; SLC38A9 (IntAct/BioGRID) [PMID 26186194, 28514442, 33961781]; SMIM3 (IntAct/BioGRID) [PMID 32296183]; SOAT1 (IntAct/BioGRID) [PMID 26186194, 28514442, 33961781]; STX8 (IntAct/BioGRID) [PMID 32296183]; SYVN1 (BioGRID) [PMID 21062743].
ASGR2 interacts with TFRC (IntAct/BioGRID) [PMID 32296183]; TIMP3 (IntAct/BioGRID) [PMID 26186194, 28514442, 33961781]; TMEM140 (IntAct/BioGRID) [PMID 32296183]; TMEM214 (IntAct/BioGRID) [PMID 26186194, 28514442, 33961781]; TMEM60 (IntAct/BioGRID) [PMID 32296183]; TMEM86B (IntAct/BioGRID) [PMID 32296183]; TMPPE (IntAct/BioGRID) [PMID 26186194, 28514442, 32296183]; TRAM1L1 (IntAct/BioGRID) [PMID 32296183]; TSPO2 (IntAct/BioGRID) [PMID 32296183]; TTYH3 (IntAct/BioGRID) [PMID 26186194, 28514442, 33961781]; UBIAD1 (IntAct/BioGRID) [PMID 32296183]; UPK2 (IntAct/BioGRID) [PMID 32296183]; VAMP5 (IntAct/BioGRID) [PMID 32296183]; VKORC1 (BioGRID) [PMID 21103663]; VTI1B (IntAct/BioGRID) [PMID 32296183]; YIPF1 (IntAct/BioGRID) [PMID 32296183]; ZDHHC18 (IntAct/BioGRID) [PMID 26186194, 28514442]; ZRANB1 (BioGRID) [PMID 35944360].